Transcription factor: MYB73 (AT4G37260)
Organism: Arabidopsis thaliana
Source: AGRIS AtRegNet (part 2 of 3)

DAP-seq targets, PMID 27203113, continued:
CYP707A3, AT4G06744, PI-4KBETA1, AT3G25150, AT4G14250, ACC2, AT4G38980, AT4G36945, AT2G42425, AT5G32613, MEE51, AT3G22030, AT5G43660, AT5G25430, AT5G63130, AT5G24318, AT3G50860, AT3G50620, DOF4.5, AT1G75640, CPD, AMSH3, MSL5, HAP2, AT5G61290,
NCED6, AT5G27400, AT5G22050, AT1G04430, AT1G70820, BAM4, AT5G38760, HRD, AT4G04632, MTP11, RTL1, AT5G64650, AT5G11027, RTFL8, CR4, AT1G69570, AT4G05350, AT3G51230, AT5G45790, ATECP31, AT4G08765, AT2G20380, YSL5, AGL36, AT5G56730,
LURE1.6, AT4G36750, AT3G15604, NAC090, SHV2, AT1G19750, CAB1, AT5G25010, AT2G06380, AT3G18510, ATRER1A, AT3G44590, KIS, TT2, AT2G24560, AT2G32430, AT3G60730, EIN2, AT3G17070, AT3G57310, AT3G58800, AT5G52500, AT5G41740, IPT5, AT3G52500,
AT1G23710, AT2G35470, AT3G24610, AT3G02670, AT1G33900, MEE8, AT5G65480, HSI2, AT4G16720, AT1G09920, AT5G54100, RHC2A, HEMC, PARC6, AT1G10150, AT1G21323, AT5G49750, ERF12, PXMT1, APY1, AT5G57120, AT1G05960, AT4G10910, AT5G42660, AT5G42265,
AT5G14560, AT2G47780, AT5G43120, ZAT, ACX6, KPL, AT2G24130, cwINV4, AT1G03506, GA2OX2, NHO1, UGT84B1, AT1G70900, EXPB5, AT5G35130, AT5G65533, AT3G10060, LRL1, ABCG6, BETA-VPE, KCS19, XTH29, HAM1, AT4G20000, AT1G17130,
CYP71B10, AT4G21910, MIR160a, DEL3, AT2G30505, ABO6, AT5G19970, AT3G62097, AT4G36791, RSL1, AT3G60180, AT3G03320, AT1G35890, AT3G59130, AT4G21820, AT1G22410, AT5G27690, AT1G35270, CID7, ZAP1, AT1G80520, AT1G56020, AT3G17100, AT5G37010, RGF2,
UGP1, AT3G13000, GRP18, AT2G47640, AT3G22240, AT5G42470, AT5G48220, AT1G51310, AT1G75800, KUP11, AT1G05140, SRP2, AT5G25790, PP2-B11, AT2G24370, AT4G39860, AT4G16670, MIOX2, AT2G25964, CIPK25, AT1G74510, RGP5, CYP71B8, sks11, AT4G37022,
WRKY25, AT5G53270, AT5G49580, PAB8, RALFL4, AT1G19830, AT3G20978, IMPA-5, ARF6, AT5G46200, AT3G43110, AT5G01210, UGT72E3, AT5G28930, AT3G25410, ERF15, MAB1, EMB3129, DET2, AT3G62160, AT1G72700, SDH2-1, CML42, HWI1, AT4G13370,
AT2G02830, AT5G26620, AT5G34829, AT5G07870, UGT84A1, AT3G30685, AT4G22440, GAMT2, AT1G63080, AT5G14130, AT4G22250, AT1G05540, AT5G48460, YY1, AT1G61795, NSL1, NYE1, MNP, AT1G79170, AT4G16640, AT4G04990, AT1G10640, RBP31, CCP1, AT1G10220,
AT5G38700, NF-YB13, AT1G77145, AT5G66600, AT2G45730, AT1G64142, AT2G43890, AT3G21480, PCR2, SWEET17, UVI4, AT5G65609, AT5G27885, AT5G05050, AT1G08735, AT1G27850, AT3G17130, AT4G20810, AT3G16940, AT3G32391, AT5G47250, AT4G03370, AT2G19390, PCS1, LPPbeta,
RAN4, GAMMA-TIP, SPT, UPL7, AT1G65220, AT1G27120, AT2G04800, GPX1, MYB115, scpl28, AT4G14980, MMP, AT3G58920, AT5G37340, AT4G11500, hemb2, AT3G18640, AT1G45248, LHY, AT5G01120, AT3G44516, AT1G15825, AT3G54000, AT1G19310, AT3G04140,
AT4G33870, ABCC2, AT5G35332, AT4G08263, ACA8, AT1G76630, AT5G67550, LAC16, AGL89, VLN4, OTP43, RBOHD, RPK1, RALFL5, AT1G64590, AT4G26920, AT4G12940, AT2G17990, VIN3, SVR1, ABCA7, AT1G33020, AGL52, FBP7, GLY1,
AT1G66530, AT2G41475, AT5G22390, AT1G67050, AT5G22560, AT1G54215, GRP14, EXT13, HAT3, AT1G74620, FLA13, Pol{lambda}, AT1G25370, ATCTH, AT5G61040, AT3G48710, AT4G16810, ALDH3H1, AT3G45230, CHI, AT3G15530, MP, AT3G43158, GRF13, AT5G37530,
PIRL8, AT4G35320, WRKY40, LACS9, NAMT1, AT1G38440, LCR42, LCR68, CYP72A8, HYD1, AT1G14730, AT5G21050, OPT5, AGP3, YCF37, AT4G16750, AT1G76240, SNF7.1, CYP79B3, CXIP2, RCAR3, AT3G07030, AT1G79120, ML4, AT5G28469,
AT1G03180, AGD5, PTR4, ATSYTF, TGG2, AT2G01275, AT1G28350, MAM1, AT1G19396, NIA2, AT2G15100, SR1, WAK2, CYP71A15, LOG4, AT2G22620, AT1G79540, AT4G01455, GH9B7, AT2G22900, AT4G36515, ABCB3, AT1G57613, 5PTASE13, AT1G23910,
AT2G32340, MLO1, NIA1, AT3G49820, GLIP2, DRG1, AT3G26486, AT5G48110, MRH6, ABCC1, AT5G26100, AT1G01320, AT4G19930, AT1G44760, AT2G17880, AT5G28720, AT2G12890, ATHB13, RXW8, AT1G21920, SUO, AT5G59050, AT4G27790, AT5G01700, AT5G54830,
BRCA2(IV), AVA-P1, AT5G61050, AtSec20, WRKY32, MAP65-2, AT4G01860, AT1G26100, AT5G33260, AT1G31072, LTP, AT3G42150, AT2G18590, AT5G25270, AT3G15480, SGR4, CYP708A1, ERF-1, AT5G49780, PEX4, AT5G54200, ECP63, AT4G04520, AT3G50230, NST-K1,
SYP73, UGT78D1, AGP26, AT2G26380, TUB2, AUD1, AT5G37860, MGT2, AT4G33585, AT3G15890, AT4G18282, AT1G14580, AT1G03240, AGP41, AT3G43240, AT1G79720, AT5G61660, AT3G55672, GONST1, ILL6, AT5G22610, GH9B6, AT5G16680, AT1G06250, NSH3,
AT4G07693, BAM2, AT2G04620, APL4, AT1G22120, AT2G11522, AT5G16100, AT5G22170, LBD39, SCAMP4, UTR6, AT5G39200, AT3G60780, AT5G13810, LRX1, AT1G07473, AT5G25820, AT1G32920, AT1G58040, AT1G10610, UND, AT1G09160, AT5G17795, SCL1, XRN2,
AT3G11960, AT5G06278, ORG4, AT2G43865, ANAC087, RLT2, AT3G43315, AT3G29768, AT1G53935, AT3G45810, AT1G73470, LRL2, VPS46.1, NCED9, HB25, CK1, AT1G12030, TAA1, AT1G73620, AT1G14180, ARPC1A, cdc2cAt, AT3G10470, AT2G02730, AT5G38100,
XXT5, CLPB4, AT1G52910, RSZ22, AT5G55830, AT5G45060, AT1G21680, AT5G03810, AT2G19220, KAT1, CPC, CYP71A24, AT1G66090, KIN1, AT5G13655, AT1G66345, AT2G30090, CYP705A13, AT1G68080, WRKY56, ABCB21, AT2G46000, AT2G27402, AT3G50650, GAF1,
LCR17, EXO70D1, PUB22, RTE1, AT1G68860, AT3G44830, AT5G54560, AT2G40200, AT1G06090, RLP32, ZF14, AT3G46600, FEI2, AT3G03430, AT2G41640, AT2G25590, ARP5, HDA9, AT3G18760, AT2G04495, AT3G44450, AT3G16590, AT2G22805, EMB2369, HVA22J,
AT3G48660, ATRX, RR2, AT5G46710, NDA1, AT2G01913, AT5G36185, WNK1, AT5G43180, AT4G16748, BPC1, AT1G56300, AT5G37383, AT5G28141, AT4G20820, PGR5, XTH32, AT1G15120, AT3G58060, EMB2795, AT2G24660, AT3G03341, EXL2, AT1G05670, AT5G19930,
AT1G08125, SCRL21, AT3G50140, AT5G64572, AT5G15430, GSTU6, UBP1B, AT4G01230, AT1G09050, DRIP2, AT1G31910, AT2G03390, AT1G54420, VFB3, AT3G09410, AT1G77280, OZF1, CWLP, AT4G33970, AT4G28230, ILR2, AT3G28310, AT3G62280, AT2G14605, AT4G05585,
HK5, SAG21, AT1G04490, AT3G29120, GLE1, AT1G10652, SCN1, AT2G11150, AT5G46990, AT1G66100, AT3G09100, AT4G23500, MPPalpha, ABCB16, GOA, AT4G35510, CRF10, AT1G75090, MEE11, AT4G18320, RS41, AT1G09870, AT3G27027, OCT1, AT5G37240,
AT5G24580, SIK1, AT3G13590, SCRL18, AT2G19210, AT1G51355, CRK34, AT5G55670, AT3G60770, AT4G22380, AT1G29680, AT3G26590, VAB2, MLO9, EBP, AT1G11200, KCS11, AT4G13580, AT5G22490, AT4G01730, AT4G03870, AT5G48560, AT4G14730, AT2G46420, AT2G24140,
FLA17, AT2G32000, HAT3.1, AT2G24681, AT5G53592, ROF1, AT1G19860, AT3G15110, GA20OX5, SADHU4-1, AT4G30170, AT2G21690, AT4G02610, AT4G19860, AT4G04426, AT2G13851, APX2, AT3G16840, AT5G50805, AT3G31317, AT2G33370, AT3G29033, KNAT2, AT3G50835, AT3G26934,
emb2410, AT1G29660, AT5G24460, AT1G56490, KUP10, AT2G12461, AT1G26730, AT1G03220, GLR1.3, AT5G08300, RPI2, AT5G65660, AT4G00420, CPK27, BEH3, AT4G31960, LCR82, AT2G37480, AT1G14390, AT1G54530, AT3G57890, AT5G06043, AT1G25570, RTFL15, RLK,
AT4G22290, AT5G56745, PYL1, AT3G45420, AT1G67310, AT4G04200, ZML1, AT3G23360, AZG1, MIR164c, EXPA6, AT3G06530, WIT2, ACR10, AT5G24100, AT5G37476, RKD1, SAM1, AT3G15830, MIR869, PLDALPHA2, AT5G50120, CYCB1;5, AT1G32970, AT3G27325,
RGF3, AT1G75670, HIPL2, AT1G68340, AT2G26450, GA1, AT1G64065, YUC2, AT5G18770, UVI4-LIKE, AT1G67790, DIC3, UNE17, FAH1, VTE1, AT2G32910, AT3G33058, AT1G14260, AT1G67328, AT1G12320, AT5G01130, AT3G57020, AT1G04625, AT5G28190, ARPC4,
EDD1, AT1G53410, AT1G74370, STP9, AT2G34010, AT2G26720, AT3G26990, AT3G24020, AT5G56690, AT3G08890, AT1G27670, AT5G66370, CKB1, AT2G44200, AT5G25800, AT3G45500, AT5G28165, CNGC7, PORA, AT3G18450, tny, EGL3, KEA3, AT2G21990, RAP2.6,
HDG3, AT5G41630, RD19, AT1G35200, FLS1, AT3G44160, AT3G61660, MYB3R-5, AT1G32020, KCS20, AT2G28240, AT5G65820, RLP4, AT5G37980, CAX6, PTL, PC-MYB1, AT5G27705, AT1G29740, ANK1, AT2G15750, AT5G03620, ERF4, AT1G14020, RABH1e,
DREB2B, AT5G07020, CLE2, AT1G20925, AT2G11140, AT5G41330, IREG3, CYC1BAT, AT3G46360, AT1G35430, ZPR4, AT3G61389, AT5G40645, AT2G03821, AT1G32460, AT1G36970, AT2G05910, ATG8H, BGAL7, AT1G07280, AT2G01540, AT5G35914, AT4G08720, NP2, AGD11,
BLH5, AT1G04380, AT2G23540, AT2G29600, AT5G52815, NUC-L1, CYP721A1, NAT7, TBL3, LCR63, PPX2, AT1G72900, PDE337, AT1G71680, TPC1, AT3G45760, AT2G05160, AT2G33650, AT5G65530, EXL5, ELF4-L1, AT4G23610, AT1G32530, AT2G44230, AT1G52565,
AT1G54240, GRP23, AT1G74470, AT1G52060, AT2G03291, pPLAIIIbeta, AT3G60340, PIP3, AT5G41580, AT2G28605, UF3GT, GLIP1, AT1G34360, AT5G35880, WAVH1, AT5G11000, AT2G14910, AT3G49930, AT3G26445, AT1G51620, ATHB-15, TMM, HOL2, AT4G14810, GT-1,
AXR3, AT1G65180, AT4G16141, AOX1C, SWEET3, AT5G56840, AT1G49990, AT5G09780, AT1G26270, AT3G62710, AT1G55590, AT4G31615, AT4G03230, AT1G23250, AT2G28090, AO4, DOT1, AT1G21580, AT3G30300, AT4G28260, CEL5, AT5G24180, AT2G35140, LBD15, AT4G01915,
AT5G01590, EXO84B, SAUR36, AT3G18300, GLT1, PKS4, HSFA3, EDL2, AT2G47720, AT4G09316, AT4G14420, LTA2, AT1G19880, BGLU35, AT3G03440, HCF152, CYP702A2, LOX3, AT1G62680, AT3G19085, AT5G54130, AT2G37478, AT3G23300, AT4G36050, AT2G34355,
AT1G77122, AT4G39700, EX2, CLT2, AT5G51470, AT1G21530, KRP6, AT3G47590, TLP5, AT4G22635, AT3G21710, AT5G52540, AT2G22750, RPSAb, ARSK1, AT2G37220, PCME, AT5G25585, AT4G22485, MUG3, AT5G11010, AT2G08986, PYL5, CYC3B, PHT4;5,
SIGC, ADC2, AT2G28600, AT1G54820, AT5G42050, AT5G08060, AT2G37585, AT1G49490, ERF104, AT2G48060, AT5G41110, AT1G22885, APT4, CYCA2;3, DWA2, AT1G05150, AT4G17140, AT2G06170, AT5G28515, AT5G22555, PANK2, AIL6, AT2G26692, AT2G11640, AT3G56750,
ENODL10, D6PK, SP1L2, DAU2, AT4G19380, AGO1, PSK2, AT1G04684, AT5G17847, MBR1, AT1G17430, TSA1, AT1G36880, AT5G03030, AT1G73325, CRK3, AT1G79010, AT4G34480, AT3G47250, MDP40, AT5G03435, AT3G55540, AT4G13000, AT2G26050, AT3G05152,
ATPP2-B3, AT1G31258, AT1G69610, AT5G53815, AT4G12840, ATG2, FRB1, LBD11, CKX4, AT4G12140, AT3G58370, SAG12, AT1G32700, AT1G42525, AtS40-3, AT3G27870, BCAT-2, NiaP, AT5G17900, PFK4, AT3G62900, AT5G46220, CRK28, ESM1, AT4G11290,
MLO7, AT5G25410, AT3G32387, AT1G63490, AT1G17910, CYP716A2, ALY3, AT2G31820, AT1G10050, HOS3-1, BASS2, CNBT1, AT4G00305, AT5G03500, EFE, AT3G48540, BRL2, AT5G52450, AT3G56275, TAT7, AT5G55970, AT5G56400, AT2G24340, AT3G26950, DAZ2,
AT1G73750, AT2G29670, AT5G37320, AT4G14746, POLH, AT3G17050, AT5G58412, AT3G44718, NPQ4, AT3G52800, CLE27, HIPP21, AT1G56480, AT4G37950, AT2G28570, AT3G13410, AT1G52190, SIP4, AT4G32475, AT1G17340, AT4G34800, AT3G10540, NAC073, G3Pp3, PANC,
SYP42, TRFL1, AT5G21020, AT3G44870, HSK, AT2G44820, AT2G02570, CRK7, AT4G06750, AT5G06990, TBL38, AT2G33300, GAS41, YUC11, AT5G44440, AT1G21560, AT3G06680, AT4G29260, AT1G76740, AT5G66980, AT4G33945, AT3G21933, AT3G19940, AT1G69485, AT3G31460,
CRN, AT1G70340, AT5G65300, AT5G58980, AT2G18480, AT5G10560, AT5G46610, AT5G27603, NEDD1, GTA2, AT3G09450, AT3G43590, RR20, AT4G32370, AT3G43180, AT1G13360, LigB, SDG29, AT5G25240, AT1G68780, AT1G19420, ATCHX7, AT3G62650, AT3G42711, AT5G52490,
PP2-A12, AT4G13330, AT2G01755, AT1G79710, NRPB7, AT1G13780, CDF2, AT2G40560, AT1G14688, IQD27, NF-YB10, AT5G52750, PP2-A9, NIP1;2, AT4G13470, YSL6, AT2G22590, IRX14, AT4G18630, AT4G04980, NUDT22, AT5G60190, AT5G65030, ATS3, AT2G46915,
AT5G65685, HAG2, AT2G43110, AT3G28295, AT1G60630, ACLA-1, AT3G23930, AT4G09630, AT1G12590, EMB2816, AT2G02750, AT2G47115, AT5G56570, AT4G35820, AT3G14740, PIRL4, AT1G24575, TPK1, AT5G07160, AT3G42727, AT1G62500, PGSIP7, AT3G48460, HB30, AT1G19490,
AT1G22550, AT1G14010, AT5G63380, scpl36, AT3G32040, NIP2;1, AT5G38393, AT5G56120, AT2G40520, ILR1, AT5G18600, AT3G46170, AT4G25980, PFK3, LTPG1, NAKR2, AT2G03550, Tic22-III, AT2G21430, AT5G49870, YSL7, AT4G08351, AT5G18730, AT1G29220, AT5G50111,
SHM7, AT4G18490, NIP5;1, MEMB12, AT4G38050, AT3G23160, AT1G80780, AT3G26530, AT2G23060, AT1G33370, WAKL4, AT5G50450, AT2G28490, AT2G36680, AT5G47710, ATSTE14B, AT1G46840, AT4G32760, AT5G28140, AT2G34590, AT3G63210, AT2G35880, QS, AT2G18969, AT2G25150,
RPB5D, GulLO3, ORP2A, AT2G35420, AT5G32563, AT3G60245, CYP38, AT1G70100, GRF6, AT1G56630, EMB2421, AT5G25170, BOU, AT1G44790, AT1G03440, AT3G55430, GC6, SNF7.2, KMS1, AT5G52970, AT4G32050, AT3G28510, AT5G42010, AT5G55210, AT3G15115,
AT1G52120, AT4G03470, AAE13, PHI-1, iPGAM2, PGL5, AT3G15900, AT5G27550, CLE19, AT3G51140, RABC2A, AT5G55330, AT2G36145, UDG4, LYK4, TOP1ALPHA, ERF11, AT5G44860, AT5G25960, AT2G34950, EXPA14, AT3G54830, AT4G00695, AT2G03250, AT3G13880,
CLPP5, TIC, SBH2, AT5G49090, AT5G46160, AT2G31460, SAG29, AT4G19191, UGT71C1, AT5G17570, AT5G03330, GH9B1, AT2G31130, AT2G06830, BGLU22, RCI2B, MAPKKK15, AT5G14440, AT5G46915, AT3G14470, PAL1, AT4G11100, AT1G14160, HKL1, AT1G42490,
AT4G09450, AT4G24060, AT4G08967, AT1G66180, MIR166e, AT3G19970, AT2G17760, NIP6;1, IRX1, ROP1, AT1G71866, AT1G52415, AT1G13608, SSL3, RBOHB, AT2G25280, EMB3131, AT4G38480, AT3G25870, AT1G34030, AT5G52680, AT1G30050, FCA, HB28, IRE1-1,
AT2G35130, AT2G29820, AT3G30712, AT5G32460, AT1G48840, AT5G37420, DAG2, SNAP33, HTB2, MYB55, AT5G57670, APRL5, AT5G65380, AT5G49280, AT5G52720, AT3G12590, AT1G76728, CRK26, AT5G55550, AT5G58750, XTH31, CXE5, ALATS, CYCD1;1, AT3G20850,
AT5G01215, TTL1, PIT1, AT2G18720, AT2G28940, AT5G22930, AT1G29730, TTL, TIP5;1, DGD1, VPS45, AT1G50590, TLP18.3, AT4G10010, MPK11, AT5G17350, AT3G58193, AT5G41860, TH7, AT2G40820, AT4G10860, MFDX2, BXL3, AT2G39980, AT1G08580,
SQE3, PPK1, AT5G17262, GA20OX3, AT4G11745, CYP76C4, AT1G57830, CASP5, MSR2, AT2G41550, AT2G42920, AT4G20450, AT5G48140, AT2G23690, PEN3, ZF1, AT3G49080, AT3G50685, CRK23, RABA1d, AT1G21928, AT5G40790, MIR393b, AT3G07070, AT1G05240,
MIR405d, AT1G23890, AT5G03380, AT5G52840, AT1G74458, AT4G31140, DAZ3, NRT1.7, AT4G15755, AT5G61300, AT2G35612, AT1G05910, AT3G45210, PUB23, PP2-B5, AT3G57470, AT5G15940, AT1G60110, AT1G62330, AT2G03300, AT1G67590, THE1, NTRC, AT5G59660, AT1G53180,
AT1G14990, AT5G27970, AT4G13230, DAZ1, AT1G69990, AT1G78930, AT3G17620, AT1G30590, UMAMIT47, AT3G10190, AT3G50651, AT3G12170, MC3, AT4G12917, EIF3G2, EMB1006, AT4G32560, FUT12, AT3G05610, AT4G11040, LPPepsilon1, AT4G23950, SUS1, ADF4, AT1G52315,
SLK1, AT1G53610, AT3G13229, PETE1, SYP131, AT2G28625, CRK27, AT4G28840, ATS1, AT3G28850, ATK3, NCRK, AT2G05050, HL, bZIP42, MLO12, AT5G46090, AT5G46080, UGT72E1, AT5G54660, AT5G53420, AT1G49230, TPPB, HB22, AT1G67400,
AT4G31310, AT3G29110, AT2G02630, DIR1, AT3G50720, AT2G20030, GTE2, AT4G20840, AT2G16900, NRPB9B, AT5G53960, AT5G13260, AT3G12130, AT3G52110, AT3G11180, TEL1, AT5G12450, ILA, AT4G10220, AT3G02740, AT4G19430, AT2G03110, SIP1, GolS2, AT5G23350,
GUS3, AT3G05260, AT1G67530, AT3G24120, CYP705A8, EMB1241, CHX21, AGP27, AT2G27140, AT2G19140, AT5G40275, GASA6, EMB2759, AT5G67410, WRKY11, AT5G67610, CBL, AT2G38480, UMAMIT4, AT5G28237, AT2G28330, AT2G07310, MIRO3, TCP2, AT4G19250,
AT3G46810, AT4G24370, CAMS1, AT2G43220, BIN2, AT5G08695, ASL5, DOF4.3, GrxC5, OWL1, AT2G25482, AGL41, AT3G13480, AT3G56510, AMY3, AT1G07476, AT1G23450, SDG38, AT3G07570, AT2G33550, AT5G54062, SEC14, AT3G05165, AT1G25400, AT1G72010,
AT1G58420, AT2G28540, OFP18, MYB45, PLP9, AT2G45600, CRU2, AT5G44680, AT4G33180, AT2G42990, AT5G25750, AT1G48010, BNQ2, AT4G01490, DJ1C, AT3G06410, AT3G18430, AT4G01925, AT1G17147, CYP709B1, AT5G64600, AT5G59990, AT3G60060, AT2G44925, AT4G10430,
SEC10, AT4G01530, AT5G65166, GASA2, CXE18, AT1G30795, BGAL9, WRKY58, PLDBETA2, AT2G39975, AT3G45242, AT3G42810, EOL2, AT4G38860, AT5G23900, PAP23, bZIP4, AT5G28712, AT1G22750, RRP41, FBS2, LSH1, AT1G65642, GAUT14, AT5G13100,
AT3G44440, GDI1, AT1G05220, AT5G06550, NAC007, ABCG43, AGP5, AT5G11970, AT5G59330, VAB3, AT5G50175, AT5G48240, AT5G44020, QRT2, AT3G22053, AT3G61270, AT1G64020, RLP19, AT2G43420, RAPTOR2, AT1G58280, AT5G01712, MLO11, PECT1, AT5G09560,
SIP2, AT5G44540, AT1G19660, NF-YB3, GPK1, AT4G20350, AT5G52050, MYB32, AT3G43826, WRKY2, ATPMEPCRC, AT3G07580, AT3G48510, AT3G21330, AT3G48195, AT1G60783, AT2G23400, AT3G45740, SAMDC, SPIK, CW7, AT1G70020, AT1G66220, AT1G49800, AGP23,
POLGAMMA1, AT3G50030, AT3G20705, AT2G43235, MCA1, CID12, CDKC;1, GDU2, AT2G04520, AT4G23520, PEI1, AT4G07480, AT3G32389, FRS9, LIL3:1, AT3G50840, AT5G44900, AT5G56040, AT2G34510, GAD3, AT4G15660, AT4G22545, PAP11, RPL23AA, AT1G43575,
KCO3, AT4G26790, TPS21, ESP, RTFL7, AT5G30060, MLP168, ATH13, ACBP2, AT5G27395, AT5G62110, BGLU17, AT5G24490, SUS6, MSP2, AT2G33170, CYP71A12, AT4G13150, MEE25, AT5G51590, AT3G48980, AT3G21910, AT4G08540, AT3G19810, XBAT33,
AT3G46050, TET13, RPL18, SIS, AT4G13120, AT1G60480, AT2G20420, AT3G10116, AT4G29033, ESC, MRH1, AT4G16630, AT4G22753, E12A11, LpxD1, AT3G62180, HSC70-1, AT2G30550, SUC9, ELF4-L3, AT1G78170, AT3G61870, AT5G58620, AT5G39785, AT1G49840,
AT1G05920, AT5G07570, AT5G43745, CDF3, PRA1.B3, AT5G03495, BIR1, AT5G19670, AT2G01820, AT2G04710, AT1G64260, AT2G07260, GLP4, AT2G03240, SADHU3-2, AT1G73090, AT1G34420, ARF19, ARGAH1, LTI78, AT4G38660, AT3G58960, AT5G44575, IMPA-8, AT1G67570,
IGPD, MGP, AT3G26265, GAUT11, AT5G38000, AT1G78110, AT5G37250, AT1G30016, AT4G07675, AT1G63570, UCC1, Tudor1, AT1G69350, PSEUDOSRKA, AT1G73510, NCED5, WRKY36, AT3G18720, AT5G07710, AT1G60460, RLK902, AT4G10150, PUM7, AT1G77800, NRT2.4,
TTN8, AT2G28320, ATCSLA09, AT1G79100, AT2G33680, ADS1, AT3G11250, AGL91, AT1G11800, AT5G35555, AT2G28450, AT1G05170, PTAC12, AT3G01270, AT3G28611, ICK1, LCR54, AT3G26805, BGAL10, UBC7, AT4G27290, AT3G55640, AT2G03260, AT2G12930, AT1G78476,
AT5G41420, AT1G02740, AT2G16990, AT2G40430, WRKY47, AO1, AT1G19170, AT5G02520, TPS13, AT1G28090, ASG1, CSK, RGL3, AT4G32340, AT1G75870, AT4G12690, eIF4E3, AT1G05650, AT2G31080, CAM3, HAE, AT3G53490, ORP1C, MYB49, AT4G12135,
RP2, AT3G13857, AT1G62350, GASA4, AT4G00350, AT4G09810, AT1G02650, AT4G17975, EMB2773, AT3G61560, AT4G39795, RKD5, AT5G03140, OFP12, AT1G30282, SWEET16, AT3G48550, AT5G23930, MYB28, AT5G59190, AT3G18190, AT3G46320, AT1G19190, RR21, AT5G17440,
AT1G19115, AT1G14430, MIR172a, CYP71B14, AT3G14220, MIND, AT4G06702, EMB1895, AT4G08555, AT5G05840, LAF3, AT1G76640, AT1G21670, AT5G53010, SARD1, MBF1C, AT3G51050, AT1G22720, AT4G11870, AT1G60610, GSA1, AT1G22610, AT5G57830, AT2G25220, CEST,
AT5G28700, OPT7, AT5G13181, AT1G53620, AT3G48940, AT3G59540, NDL2, AT1G72175, AT5G26582, AT2G34350, AT4G26485, AT5G18220, PBD1, GLYR1, ICR1, AT1G77650, GSTU9, AT2G01210, AT4G08450, AT4G18650, TL29, FTSH11, IDD2, AT3G60580, AT1G52750,
AT1G70360, AT1G25320, AT3G31023, AT4G09130, AT5G56460, ERF13, CRF2, IMPA-1, AT5G43695, AT1G48460, E13L3, AT1G05061, AT4G37210, AT1G52600, AT2G19360, TET14, WTF9, AT2G38370, AT1G44820, NADK1, INT3, LPLAT1, SDH5, AT2G16730, AT5G03710,
AT3G29787, AT5G01849, AT1G70640, AT3G13403, AT1G66820, AT5G05598, AT4G27597, AT3G55720, AT1G32049, AT5G62420, AT3G13594, MYB46, AT5G46890, AT3G57540, ARI8, AGL44, PAL4, AT1G69250, AT5G49665, PAP8, TIM9, AT5G60700, HEXO1, TRX-M4, WUS,
AT4G31740, BAT5, RAC10, P1R3, AT4G11910, HSP60, AT1G69526, HDG2, AT3G44850, AT3G22345, AT1G73350, GSTL3, DCL2, AT2G31850, CYP710A1, AT5G13920, AT5G44360, AT3G01490, GAE2, DAW1, AT1G66250, AT5G51790, HA2, ABCG23, AT5G52150,
AT3G42725, AT2G25760, ATPD, AT3G44840, AT5G28295, AT2G12462, MAML-4, AT3G53740, CHLI2, AT4G08210, MYB0, OPT1, AT4G34065, AT1G55928, AT1G34418, LAC7, PIP1;4, ATPMEPCRB, NANA, AT5G26690, AT3G28412, AT2G40116, AT3G02750, STP6, AT4G34035,
AT5G04610, AT4G38650, AT3G22410, AT5G47400, CYCB2;2, TRM18, AT1G54440, ABIL2, AFO, WAVH2, AT2G37950, AT3G02220, AT4G14165, AT5G42320, APK2B, NTL8, AT3G47610, AT3G50390, AT1G70209, PMH2, CRK31, BCDH BETA1, AT5G50360, AT3G39935, AT5G52880,
PYL13, GAPC1, EIR1, AT5G55855, AT5G02550, AT1G67760, AT4G12980, AT1G52620, AT1G27090, AT5G60320, AT3G45260, AT2G18690, XIA, RUP1, AT1G25375, LECRKA4.3, AT3G12710, AT1G12015, AT5G49170, AGP1, ckl7, AT1G43765, AT5G27370, IRX14-L, CUC3,
RAP2.7, AT4G28780, TBL7, GDPD3, AT3G42620, MEE27, AT3G10970, MSRB6, UPS4, AT2G13150, AT1G34470, AT5G27715, AT3G20460, AT5G43035, AT5G20050, AT1G67430, PUM11, AT1G20990, GH9B8, NUDT21, AT1G22030, TFL2, AT1G13370, AT2G13420, AT5G37950,
TPK4, SPP, MIR159c, AT4G33160, SCL30, AT1G66660, LEA3, AT5G43535, AT5G03100, AT2G16367, AT1G45010, AT1G78720, AT4G15840, AT1G22520, MAPKKK17, NPH4, LRX3, SWEET11, AT3G54450, 4CL1, CNGC10, AT2G22610, MDO1, ARP8, AT5G24740,
AT2G06985, LHCB4.2, MAP1B, RGF9, MYB73, AT3G61540, CDEF1, LAC1, RING1, AT4G02170, GA3OX2, AT4G10370, AT5G35730, AT3G29970, LOG2, AT1G59910, ATC, AT5G57170, AT2G01023, AT5G25920, AT2G42730, CYP86A8, AT3G49000, AT3G29152, AT2G20720,
APG10, AT2G24310, AT4G22120, AT1G69140, AT1G09730, AT2G25640, AT1G54070, GCD1, LRB1, AT1G18700, AT4G13885, RGA1, HAI1, AT4G14600, AT2G10256, AT5G23700, EMB976, ICL, AT3G58830, AT4G09160, AT2G03920, AT5G64680, AT4G30380, ML5, BARS1,
RAV1, AT1G50400, AT5G28145, MGH3, NIG1, KCS6, AT1G61420, AT5G58540, AT2G24240, AT2G19130, AT4G00320, AT4G04050, AT4G22754, AT1G63230, ACA2, AT2G18220, AT4G35610, NDA2, AT2G14378, AT1G56640, emb2171, AT2G26680, AT3G61160, FQR1, AT1G66910,
AT5G05310, AT3G44705, SHD, AT5G07310, AT2G28426, AT5G04090, AT4G10603, AT3G55180, CIPK5, AT5G58830, FPF1, AT3G17500, PKp3, MIR157c, AT1G33600, AT1G26208, CKL2, AT4G08695, AT1G11230, AT4G05460, JMJ14, AT1G13550, AT4G15430, AT4G34265, KP1,
AT3G27340, AT4G23960, AT3G10430, MCM6, AT5G55220, AT3G48570, AMT1;5, AT2G17540, ACLA-2, FRS10, PMEPCRF, AT5G54990, AT5G10650, AT5G15060, AT3G49744, THI2.1, AT5G51180, AT1G61270, MAPKKK19, AT3G30724, AT1G77060, CCR3, UBC10, APD1, PDE320,
AT3G28690, AT4G00300, RIP2, ATE2F2, AT2G30300, NDPK1, AT1G62760, AT2G33640, AT4G22240, AT3G48208, PRF4, AT1G55040, AT1G16670, NAC085, AT1G27435, AT2G01900, AT2G15590, AT3G29680, AT5G21070, ORA47, VIT1, AT5G38610, AT1G51230, CRK10, AT2G34810,
HAM4, AT3G02610, GH9C3, AT5G39030, AT2G32280, AT5G46820, AT4G24780, AT2G30160, AT3G46080, PFT1, GPAT7, AT5G15300, CYP705A5, AT2G05812, AT5G20030, PID, NAC2, AT3G56760, AT2G27080, SNAP30, AT1G76980, AT2G40745, GH9C2, AT1G77405, AT5G24870,
AT5G52055, GLY3, AT1G52780, AT5G47380, IPT9, AT3G09975, TOM22-V, AT3G58110, AT5G01670, SLO2, AT4G10695, PGSIP6, AT1G70518, AT5G49210, AT1G55700, EXO70H3, AT1G44830, MOD1, ATL4, AT5G35076, AT1G01800, AT5G53020, TBL6, AT1G09280, AT1G15850,
AT4G17780, ANX2, AT1G27660, AT1G61255, SBP1, AT3G59870, AT5G26630, POK1, AT2G25010, AT3G26539, RLP52, SDE3, EXO70D2, NSH5, AT3G03305, NUP155, IAA8, LST8-2, AT1G22190, AT1G73770, BGLU31, AT1G47460, YUC3, AT3G60610, AT2G23900,
ACS9, NF-YA8, AT1G34200, AT3G01230, AT4G21930, AT3G29170, AT3G49840, SRF3, PUX4, AT5G59210, AT2G35290, CIPK7, AT1G61740, MGDC, AT2G03130, AT5G24735, MSRB9, AT5G50370, AT1G27190, TDT, AT1G22890, AT5G17380, FRO8, AT5G01760, AT3G57620,
UMAMIT29, AT5G07860, AT2G38780, CPR1, HIR1, FBA1, AT2G29340, AT5G62560, AT5G47818, ATG8C, AT1G09250, AT1G04680, AGL77, AT5G55040, AT3G28880, AT1G31550, AT3G49950, AHG2, RBOHA, AT2G12160, WRKY46, MLP43, AT3G49060, AT4G31360, AT1G15730,
EMB3127, AT5G47440, AHP1, AT3G42148, AT1G68552, ARF1, CYP705A9, AT4G24100, AT3G24840, UMAMIT8, RDUF1, EMB3012, AT1G03935, AT5G57040, AT1G49900, AT5G29975, AT2G21480, AT3G46280, AT1G67670, AT3G20640, AT1G22067, HIR2, APO2, PFA-DSP2, AT5G26810
